# hexuronate transmembrane transport

Organism: Pseudomonas aeruginosa PAO1
Source: Gene Ontology annotations
Aspect: biological process
Evidence codes: IEA electronic annotation

The process in which hexuronate is transported across a lipid bilayer, from one side of a membrane to the other. A hexuronate is any monocarboxylic acid derived from a hexose by oxidation of C-6.

Genes annotated directly (1):
- PA0241 (major facilitator superfamily transporter): involved in, IEA

Identifier: GO:0015736
Parent terms: is a uronic acid transmembrane transport
